Gene set: Telomere C-strand (Lagging Strand) Synthesis R-HSA-174417
Species: Homo sapiens
Database: Enrichr library Reactome 2022
Set type: genes taking part in a curated pathway
Resource: https://reactome.org/download-data

Genes (33):
- POLR1B (RNA polymerase I subunit B)
- SLC19A1 (solute carrier family 19 member 1)
- RFC5 (replication factor C subunit 5)
- POLD4 (DNA polymerase delta 4, accessory subunit)
- CHTF8 (chromosome transmission fidelity factor 8)
- WRN (WRN RecQ like helicase)
- DSCC1 (DNA replication and sister chromatid cohesion 1)
- TERF2IP (TERF2 interacting protein)
- RPA3 (replication protein A3)
- POLD1 (DNA polymerase delta 1, catalytic subunit)
- RFC3 (replication factor C subunit 3)
- POLD2 (DNA polymerase delta 2, accessory subunit)
- CHTF18 (chromosome transmission fidelity factor 18)
- DNA2 (DNA replication helicase/nuclease 2)
- RFC2 (replication factor C subunit 2)
- TINF2 (TERF1 interacting nuclear factor 2)
- PRIM1 (DNA primase subunit 1)
- POLD3 (DNA polymerase delta 3, accessory subunit)
- ACD (ACD shelterin complex subunit and telomerase recruitment factor)
- POLA2 (DNA polymerase alpha 2, accessory subunit)
- CTC1 (CST telomere replication complex component 1)
- POLR1A (RNA polymerase I subunit A)
- LRIG1 (leucine rich repeats and immunoglobulin like domains 1)
- TERF2 (telomeric repeat binding factor 2)
- TERF1 (telomeric repeat binding factor 1)
- FEN1 (flap structure-specific endonuclease 1)
- PCNA (proliferating cell nuclear antigen)
- POLA1 (DNA polymerase alpha 1, catalytic subunit)
- BLM (BLM RecQ like helicase)
- RFC4 (replication factor C subunit 4)
- PRIM2 (DNA primase subunit 2)
- STN1 (STN1 subunit of CST complex)
- POT1 (protection of telomeres 1)
